# fluoride transmembrane transport

Organism: Mus musculus
Source: Gene Ontology annotations
Aspect: biological process
Evidence codes: IEA electronic annotation

The process in which fluoride is transported across a membrane.

Genes annotated directly (1):
- Mfsd8 (major facilitator superfamily domain containing 8): involved in, IEA

Identifier: GO:1903424
Synonyms: fluoride membrane transport; transmembrane fluoride transport
Parent terms: is a inorganic anion transport; is a monoatomic anion transmembrane transport
